Organism: Homo sapiens
Source: Enrichr library GO Biological Process 2026
Set type: genes annotated to a Gene Ontology biological process
Resource: http://www.geneontology.org/

Genes (16):
CHD3 CHD4 DKK1 ESRP1 FGF2 GATAD2A GATAD2B HDAC1 HDAC2 MBD3 MTA1 MTA2 MTA3 RBBP4 RBBP7 SOX17

Gene set: Regulation of Cell Fate Specification (GO:0042659)
